SYT14
Homo sapiens, Harmonizome dataset Pathway Commons Protein-Protein Interactions

synaptotagmin XIV. This gene is a member of the synaptotagmin gene family and encodes a protein similar to other family members that mediate membrane trafficking in synaptic transmission. The encoded protein is a calcium-independent synaptotagmin. Mutations in this gene are a cause of autosomal recessive spinocerebellar ataxia-11 (SCAR11), and a t(1;3) translocation of this gene has been associated with neurodevelopmental abnormalities. Alternatively spliced transcript variants encoding multiple isoforms have been observed for this gene, and a pseudogene of this gene is located on the long arm of chromosome 4. [provided by RefSeq, Dec 2011] (NCBI Entrez Gene Database, 255928)

Link: http://www.ncbi.nlm.nih.gov/gene/255928
Set type: interacting protein
Association: protein-protein associations from low-throughput or high-throughput protein-protein interaction data
Measurement: association by data aggregation

Genes (1):
- SYT16 (synaptotagmin 16)
